Organism: Homo sapiens
Source: Enrichr library Rare Diseases AutoRIF ARCHS4 Predictions
Set type: genes associated with a disease
Resource: https://amp.pharm.mssm.edu/geneshot/

Genes (200):
F11, CFLAR, FTCD, C6, SLC25A47, AFM, ACSM2B, NCF2, SIGLEC1, FCGRT, SEC16B, FGB, STAB1, NR1I2, SIRPA, CYP2B6, SLC22A7, FLVCR2, ALDH2, MAT1A, MMP19, CYP4F2, LPA, TFR2, EMILIN2,
CD68, CTSZ, IRF5, PON1, HAO2, UGT1A4, LILRB5, CYP2C8, ABCB11, PLAUR, CYP4A11, HSD17B6, SLC2A2, UGT1A1, PTPRE, BCL3, G6PC1, BAAT, CCR1, LILRB1, ACSL1, UGT2B7, CYP2C9, ADGRE2, APOC3,
LACTB, PAH, CYP2E1, MASP2, BHMT, PIK3R5, CFHR2, SERPINA10, HPR, CD302, FMO5, PBLD, SERPINC1, SLC43A2, ABCC6, C2, IL10RA, GNMT, CD163, C5AR1, TMEM127, APOC1, NAT2, KCNQ1, TYMP,
TMT1A, GCKR, UROC1, ORM2, HGD, NPL, ANGPTL3, SOD2, C3P1, GYS2, LILRB2, ACOT12, ADH1A, C1QC, C8B, ARG1, SLC15A3, SUSD6, APCS, TNFAIP2, ADH1C, TMEM106A, CFHR5, FGA, ORM1,
FGD2, ZFYVE26, ACAA1, ICAM1, OTC, MBL2, IRAK2, AGXT2, KNG1, CYP27A1, CYP4F3, RP4-608O15.3, CFHR4, H6PD, UPB1, PGLYRP2, CSF1R, MAN2B1, ITGAM, C8A, HAO1, SIGLEC9, CYP4A22, APOF, CYP2C18,
PIK3AP1, MTND4P20, CYP2A6, CYP2D6, NFKB1, ENTPD5, CTSS, SLCO1B1, LILRB4, TDO2, CPB2, FMO3, ABCG8, OSCAR, RP5-966M1.6, ABCB4, APOC2, SLC22A1, F7, PLGLB2, GLYAT, SQOR, GPR84, AGXT, ADH4,
C9, CYP8B1, HGFAC, SAA4, FCN2, PCK1, LRG1, F9, APOL6, DPYS, GLYCTK, HPX, PILRA, RDH16, CCR5, CFHR3, TEP1, NCKAP1L, NINJ1, HCK, UGT2B4, ACSM2A, HAAO, AMPD3, SDS,
ITIH4, ITGAX, HPD, ADORA2A, ARHGEF10L, PLG, ACSM5, AKR1C4, ADH6, SLCO2B1, TLR2, ITIH1, KMO, TOM1, CXCL16, BHMT2, C4BPA, TNIP1, A1BG, CD4, APOA5, SLC27A5, RNF19B, TNFRSF1B, TRAF1

Gene set: Sneddon syndrome
